early phagosome membrane
Canis lupus familiaris, Gene Ontology annotations

The lipid bilayer surrounding an early phagosome.

Identifier: GO:0036186
Synonyms: early phagocytic vesicle membrane
Parent terms: is a phagocytic vesicle membrane; part of early phagosome
Aspect: cellular component
Evidence codes: IEA electronic annotation

Genes annotated directly (2):
- APPL2 (adaptor protein, phosphotyrosine interacting with PH domain and leucine zipper 2): located in, IEA
- RAB31 (RAB31, member RAS oncogene family): located in, IEA
